# proton-transporting V-type ATPase, V1 domain (GO:0033180)

Organism: Mus musculus
Source: miEAA, GO Annotations indirect mature

microRNAs (5):
mmu-miR-181a-5p mmu-miR-301b-3p mmu-miR-34b-5p mmu-miR-362-5p mmu-miR-7b-5p
